# external naris

Organism: Mus musculus
Source: Alliance of Genome Resources curated wild-type expression
Aspect: anatomical structure

Genes expressed here (64):
- Abhd14b (abhydrolase domain containing 14b): (TS23, RNA in situ) PMID:21267068
- Acvr1b (activin A receptor, type 1B): (TS23, RNA in situ) PMID:21267068
- Adam10 (a disintegrin and metallopeptidase domain 10): (TS23, RNA in situ) PMID:21267068
- Ankrd35 (ankyrin repeat domain 35): (TS23, RNA in situ) PMID:21267068
- Aox4 (aldehyde oxidase 4): (TS23, RNA in situ) PMID:21267068
- Asprv1 (aspartic peptidase, retroviral-like 1): (TS23, RNA in situ) PMID:21267068
- Atp6v1b1 (ATPase, H+ transporting, lysosomal V1 subunit B1): (TS23, RNA in situ) PMID:21267068
- Bambi (BMP and activin membrane-bound inhibitor): (TS23, RNA in situ) PMID:21267068
- Bmp4 (bone morphogenetic protein 4): (TS23, RNA in situ) PMID:21267068
- Cant1 (calcium activated nucleotidase 1): (TS23, RNA in situ) PMID:21267068
- Cluh (clustered mitochondria homolog): (TS23, RNA in situ) PMID:21267068
- Cnfn (cornifelin): (TS23, RNA in situ) PMID:21267068
- Col13a1 (collagen, type XIII, alpha 1): (TS23, RNA in situ) PMID:21267068
- Edaradd (EDAR associated via death domain): (TS23, RNA in situ) PMID:21267068
- Entpd3 (ectonucleoside triphosphate diphosphohydrolase 3): (TS23, RNA in situ) PMID:21267068
- Epcam (epithelial cell adhesion molecule): (TS23, RNA in situ) PMID:21267068
- Eps8l1 (EPS8 signaling adaptor L1): (TS24, RNA in situ) PMID:14565974
- Eps8l2 (EPS8-like 2): (TS24, RNA in situ) PMID:14565974
- Erbb2 (erb-b2 receptor tyrosine kinase 2): (TS23, RNA in situ) PMID:21267068
- Exo1 (exonuclease 1): (TS23, RNA in situ) PMID:21267068
- Fezf1 (Fez family zinc finger 1): (TS23, RNA in situ) PMID:21267068
- Gltp (glycolipid transfer protein): (TS23, RNA in situ) PMID:21267068
- Gpx7 (glutathione peroxidase 7): (TS23, RNA in situ) PMID:21267068
- Grb7 (growth factor receptor bound protein 7): (TS23, RNA in situ) PMID:21267068
- Grhl1 (grainyhead like transcription factor 1): (TS23, RNA in situ) PMID:21267068
- Hopx (HOP homeobox): (TS23, RNA in situ) PMID:21267068
- Kcnmb4 (potassium large conductance calcium-activated channel, subfamily M, beta member 4): (TS23, RNA in situ) PMID:21267068
- Kif13a (kinesin family member 13A): (TS23, RNA in situ) PMID:21267068
- Klk13 (kallikrein related-peptidase 13): (TS23, RNA in situ) PMID:21267068
- Krt19 (keratin 19): (TS23, RNA in situ) PMID:21267068
- Krt6a (keratin 6A): (TS23, RNA in situ) PMID:21267068
- Krt73 (keratin 73): (TS23, RNA in situ) PMID:21267068
- Krt80 (keratin 80): (TS23, RNA in situ) PMID:21267068
- Kyat1 (kynurenine aminotransferase 1): (TS23, RNA in situ) PMID:21267068
- Large2 (LARGE xylosyl- and glucuronyltransferase 2): (TS23, RNA in situ) PMID:21267068
- Lipm (lipase family member M): (TS23, RNA in situ) PMID:21267068
- Ltbp2 (latent transforming growth factor beta binding protein 2): (TS23, RNA in situ) PMID:21267068
- Lypd1 (Ly6/Plaur domain containing 1): (TS23, RNA in situ) PMID:21267068
- Mapkapk3 (mitogen-activated protein kinase-activated protein kinase 3): (TS23, RNA in situ) PMID:21267068
- Myc (Myc proto-oncogene, bHLH transcription factor): (TS23, RNA in situ) PMID:21267068
- Ndrg1 (N-myc downstream regulated gene 1): (TS23, RNA in situ) PMID:21267068
- Ntf3 (neurotrophin 3): (TS23, RNA in situ) PMID:21267068
- Nuak2 (NUAK family, SNF1-like kinase, 2): (TS23, RNA in situ) PMID:21267068
- Otx2 (orthodenticle homeobox 2): (TS23, RNA in situ) PMID:21267068
- Parm1 (prostate androgen-regulated mucin-like protein 1): (TS23, RNA in situ) PMID:21267068
- Pdgfa (platelet derived growth factor, alpha): (TS23, RNA in situ) PMID:21267068
- Pdzk1ip1 (PDZK1 interacting protein 1): (TS23, RNA in situ) PMID:21267068
- Ppargc1a (peroxisome proliferative activated receptor, gamma, coactivator 1 alpha): (TS23, RNA in situ) PMID:21267068
- Psapl1 (prosaposin-like 1): (TS23, RNA in situ) PMID:21267068
- Rab27b (RAB27B, member RAS oncogene family): (TS23, RNA in situ) PMID:21267068
- Rab38 (RAB38, member RAS oncogene family): (TS23, RNA in situ) PMID:21267068
- Rora (RAR-related orphan receptor alpha): (TS23, RNA in situ) PMID:21267068
- Sbsn (suprabasin): (TS23, RNA in situ) PMID:21267068
- Scn5a (sodium channel, voltage-gated, type V, alpha): (TS23, RNA in situ) PMID:21267068
- Scube3 (signal peptide, CUB domain, EGF-like 3): (TS21, knock-in reporter) PMID:20957652
- Sprr1a (small proline-rich protein 1A): (TS23, RNA in situ) PMID:21267068
- Syt1 (synaptotagmin I): (TS23, RNA in situ) PMID:21267068
- Them5 (thioesterase superfamily member 5): (TS23, RNA in situ) PMID:21267068
- Tmem132c (transmembrane protein 132C): (TS23, RNA in situ) PMID:21267068
- Trim29 (tripartite motif-containing 29): (TS23, RNA in situ) PMID:21267068
- Ttc39c (tetratricopeptide repeat domain 39C): (TS23, RNA in situ) PMID:21267068
- Uqcrh (ubiquinol-cytochrome c reductase hinge protein): (TS23, RNA in situ) PMID:21267068
- Wrnip1 (Werner helicase interacting protein 1): (TS23, RNA in situ) PMID:21267068
- Zfp219 (zinc finger protein 219): (TS23, RNA in situ) PMID:21267068

Further genes annotated to more specific terms (52):
2900026A02Rik Actl6a Arf4 Bnip3 Brme1 Ccdc3 Cobl Crabp2 Cxadr Ddhd1 Dlx1 Dsg2 Emb Emp2 Erbb3 Esrp2 Fam81a Fat2 Firre Fras1 Gclc Has3 Hs6st1 Ide Jup
Lmod3 Myh14 Ncapg Nckap5 Nedd9 Nherf1 Notch1 Pdcd4 Pfkp Plekha1 Prkci Prom2 Ptpn3 Serpinb5 Six3os1 Slc6a15 Smarcd2 Stk10 Tgm1 Tmem184a Tmprss11d Tmtc2 Tpd52 Ttc22 Utrn
Vav3 Wdpcp

Identifier: EMAPA:17848
Parent terms: part of naris
Child terms with annotated genes: external naris epithelium (54)
